Disease: alpha thalassemia
Species: Danio rerio
Database: Alliance of Genome Resources disease annotations
Description: A thalassemia involving the genes HBA1and HBA2 hemoglobin genes.
Identifier: DOID:1099
Synonyms: alpha thalassaemia; alpha-thalassemia and related diseases; alpha-Thalassemias; A-Thalassemia
Parent terms: is a thalassemia
Child terms with annotated genes: alpha thalassemia-X-linked intellectual disability syndrome (1); hemoglobin H disease (5); alpha-thalassemia myelodysplasia syndrome (1); Hydrops Fetalis (5)
Evidence codes: IEA electronic annotation

Associated genes (9):
- hbae4 (hemoglobin alpha embryonic-4): marker via orthology, IEA based on HBA1 (Hsa), HBA2 (Hsa) | implicated via orthology, IEA based on HBA2 (Hsa); IEA based on HBA1 (Hsa), HBA2 (Hsa), Hba-a1 (Rno)
- hbba1.2 (hemoglobin, beta adult 1.2): implicated via orthology, IEA based on HBA2 (Hsa), Hba-a1 (Rno); IEA based on HBA2 (Hsa) | marker via orthology, IEA based on HBA2 (Hsa)
- hbaa2 (hemoglobin, alpha adult 2): implicated via orthology, IEA based on HBA2 (Hsa); IEA based on HBA2 (Hsa), Hba-a1 (Rno) | marker via orthology, IEA based on HBA2 (Hsa)
- hbae1.1 (hemoglobin, alpha embryonic 1.1): marker via orthology, IEA based on HBA1 (Hsa)
- hbba2 (hemoglobin, beta adult 2): implicated via orthology, IEA based on HBB (Hsa)
- gpx1a (glutathione peroxidase 1a): implicated via orthology, IEA based on GPX1 (Hsa)
- gpx1b (glutathione peroxidase 1b): implicated via orthology, IEA based on GPX1 (Hsa)
- hp (haptoglobin): marker via orthology, IEA based on HP (Hsa)
- hbaa1 (hemoglobin, alpha adult 1): marker via orthology, IEA based on HBA1 (Hsa), HBA2 (Hsa) | implicated via orthology, IEA based on HBA1 (Hsa), HBA2 (Hsa), Hba-a1 (Rno); IEA based on HBA2 (Hsa)

Further genes annotated to more specific terms (6):
- atrx (ATRX chromatin remodeler)
- ephb4a (eph receptor B4a)
- ephb4b (eph receptor B4b)
- lbr (lamin B receptor)
- mdfic (MyoD family inhibitor domain containing)
- piezo1 (piezo type mechanosensitive ion channel component 1 (Er blood group))
